Organism: Mus musculus
Source: Mouse Genome Informatics, Mammalian Phenotype annotations of single-gene genotypes

Genes whose perturbation gives this phenotype (1):
- Sik3 (SIK family kinase 3): Sik3<tm1a(EUCOMM)Hmgu>/Sik3<tm1a(EUCOMM)Hmgu>

Phenotype: decreased CD5-positive gamma-delta T cell number
reduction in the number of CD5+ gamma-delta T cells
Identifier: MP:0013420
Synonyms: reduced CD5-positive gamma-delta T cell number
Parent terms: is a decreased gamma-delta T cell number; is a abnormal CD5-positive gamma-delta T cell number
